# lower respiratory tract disease

Organism: Homo sapiens
Source: DISEASES (Jensen lab), knowledge channel; confidence from 1 to 5

A respiratory system disease which involves the lower respiratory tract.

Genes annotated directly (2):
- SAA1 (serum amyloid A1): confidence 4, AmyCo
- SAA2 (serum amyloid A2): confidence 4, AmyCo

Genes annotated directly: confidence 4, UniProtKB-KW (12):
ADAM33, CDHR3, CHI3L1, DENND1B, DPP10, IRAK3, MUC7, NPSR1, ORMDL3, PLA2G7, PTGDR, TBX21

Genes annotated directly: confidence 5, MedlinePlus (58):
- RB1 (RB transcriptional corepressor 1)
- PPP2R1B (protein phosphatase 2 scaffold subunit Abeta)
- PRKN (parkin RBR E3 ubiquitin protein ligase)
- DLEC1 (DLEC1 cilia and flagella associated protein)
- BRAF (B-Raf proto-oncogene, serine/threonine kinase)
- MAP2K1 (mitogen-activated protein kinase kinase 1)
- DDR2 (discoidin domain receptor tyrosine kinase 2)
- ABCA3 (ATP binding cassette subfamily A member 3)
- IVD (isovaleryl-CoA dehydrogenase)
- PIK3CA (phosphatidylinositol-4,5-bisphosphate 3-kinase catalytic subunit alpha)
- DSP (desmoplakin)
- HLA-DPB1 (major histocompatibility complex, class II, DP beta 1)
- ATP11A (ATPase phospholipid transporting 11A)
- STK11 (serine/threonine kinase 11)
- NF1 (neurofibromin 1)
- ERBB2 (erb-b2 receptor tyrosine kinase 2)
- SMARCA4 (SWI/SNF related BAF chromatin remodeling complex subunit ATPase 4)
- NRG1 (neuregulin 1)
- AKAP13 (A-kinase anchoring protein 13)
- MUC5B (mucin 5B, oligomeric mucus/gel-forming)
- RASSF1 (Ras association domain family member 1)
- HLA-DRB1 (major histocompatibility complex, class II, DR beta 1)
- TSC1 (TSC complex subunit 1)
- TLR3 (toll like receptor 3)
- ELMOD2 (ELMO domain containing 2)
- STN1 (STN1 subunit of CST complex)
- TP53 (tumor protein p53)
- MAPT (microtubule associated protein tau)
- FLCN (folliculin)
- TGFB1 (transforming growth factor beta 1)
- KRAS (KRas proto-oncogene, GTPase)
- TSC2 (TSC complex subunit 2)
- EGFR (epidermal growth factor receptor)
- RET (ret proto-oncogene)
- ALK (ALK receptor tyrosine kinase)
- MET (MET proto-oncogene, receptor tyrosine kinase)
- PTEN (phosphatase and tensin homolog)
- FAM13A (family with sequence similarity 13 member A)
- MAP3K8 (mitogen-activated protein kinase kinase kinase 8)
- CDKN2A (cyclin dependent kinase inhibitor 2A)
- SFTPC (surfactant protein C)
- IRF1 (interferon regulatory factor 1)
- SLC34A2 (solute carrier family 34 member 2)
- PARN (poly(A)-specific ribonuclease)
- DPP9 (dipeptidyl peptidase 9)
- TERC (telomerase RNA component)
- KEAP1 (kelch like ECH associated protein 1)
- SFTPA2 (surfactant protein A2)
- NRAS (NRAS proto-oncogene, GTPase)
- TINF2 (TERF1 interacting nuclear factor 2)
- DKC1 (dyskerin pseudouridine synthase 1)
- ROS1 (ROS proto-oncogene 1, receptor tyrosine kinase)
- RTEL1 (regulator of telomere elongation helicase 1)
- RIT1 (Ras like without CAAX 1)
- MICA (MHC class I polypeptide-related sequence A)
- TERT (telomerase reverse transcriptase)
- TOLLIP (toll interacting protein)
- SFTPA1 (surfactant protein A1)

Further genes annotated to more specific terms (20):
ACVRL1, BMPR1B, BMPR2, CAV1, CBLN2, CFTR, COL2A1, DCTN1, DICER1, EIF2AK4, ENG, IGHMBP2, KCNA5, KCNK3, MAP3K1, PHOX2B, SERPINA1, SMAD9, SMARCAL1, TTN

Identifier: DOID:0050161
Parent terms: is a respiratory system disease
Child terms with annotated genes: bronchial disease (14); pleural disease (2); lung disease (91)
